# zygote asymmetric cytokinesis in embryo sac

Organism: Arabidopsis thaliana
Source: Gene Ontology annotations
Aspect: biological process
Evidence codes: IMP mutant phenotype

The division of the zygote in a plane perpendicular to the long axis of the embryo sac to produce a larger basal cell near the micropyle and a small terminal cell close to what was the central cell and is now the developing endosperm. An example of this process is found in Arabidopsis thaliana.

Genes annotated directly (3):
- AT2G01210 (Leucine-rich repeat protein kinase family protein): acts upstream of or within, IMP PMID:27014878
- CMT3 (chromomethylase 3): acts upstream of or within, IMP PMID:16531498
- MET1 (methyltransferase 1): acts upstream of or within, IMP PMID:16531498

Identifier: GO:0010069
Parent terms: is a mitotic cytokinesis; is a zygote asymmetric cell division; part of embryo development ending in seed dormancy
